Relations of Homo sapiens TERB2 in MSigDB transcription factor motif sets, through Pathway Commons

TERB2 has its expression controlled by FOXO4.